distal arthrogryposis type 2A
Danio rerio, Alliance of Genome Resources disease annotations

A Freeman-Sheldon syndrome that has material basis in heterozygous mutation in the MYH3 gene on chromosome 17p13.1.

Identifier: DOID:0111605
Synonyms: DA2A; distal arthrogryposis type 2A (Freeman-Sheldon)
Parent terms: is a autosomal dominant disease; is a Freeman-Sheldon syndrome
Evidence codes: IEA electronic annotation

Associated genes (13):
- myhz1.1 (myosin, heavy polypeptide 1.1, skeletal muscle): implicated via orthology, IEA based on Mhc (Dme)
- myhz1.1l (myosin, heavy polypeptide 1.1, like): implicated via orthology, IEA based on Mhc (Dme)
- myh6 (myosin, heavy chain 6, cardiac muscle, alpha): implicated via orthology, IEA based on Mhc (Dme)
- myhc4 (myosin heavy chain 4): implicated via orthology, IEA based on Mhc (Dme)
- myh7l (myosin heavy chain 7-like): implicated via orthology, IEA based on Mhc (Dme)
- myhz2 (myosin, heavy polypeptide 2, fast muscle specific): implicated via orthology, IEA based on Mhc (Dme)
- smyhc1 (slow myosin heavy chain 1): implicated via orthology, IEA based on Mhc (Dme)
- myhb (myosin, heavy chain b): implicated via orthology, IEA based on Mhc (Dme)
- myhz1.2 (myosin, heavy polypeptide 1.2, skeletal muscle): implicated via orthology, IEA based on MYH3 (Hsa), Mhc (Dme)
- myhz1.3 (myosin, heavy polypeptide 1.3, skeletal muscle): implicated via orthology, IEA based on Mhc (Dme)
- myh7 (myosin heavy chain 7): implicated via orthology, IEA based on Mhc (Dme)
- smyhc3 (slow myosin heavy chain 3): implicated via orthology, IEA based on Mhc (Dme)
- smyhc2 (slow myosin heavy chain 2): implicated via orthology, IEA based on Mhc (Dme)
